microRNA set: intracellular sodium ion homeostasis (GO:0006883)
Species: Mus musculus
Database: miEAA, GO Annotations indirect mature

microRNAs (68):
mmu-miR-1192, mmu-miR-124-3p, mmu-miR-129-5p, mmu-miR-135a-5p, mmu-miR-136-5p, mmu-miR-15a-5p, mmu-miR-181a-5p, mmu-miR-181b-5p, mmu-miR-181c-5p, mmu-miR-181d-5p, mmu-miR-188-5p, mmu-miR-1894-5p, mmu-miR-190a-5p, mmu-miR-190b-5p, mmu-miR-1942, mmu-miR-2136, mmu-miR-218-5p, mmu-miR-24-3p, mmu-miR-26a-5p, mmu-miR-27a-3p, mmu-miR-297a-5p, mmu-miR-297b-3p, mmu-miR-297b-5p, mmu-miR-297c-5p, mmu-miR-3065-5p,
mmu-miR-3071-5p, mmu-miR-324-3p, mmu-miR-329-3p, mmu-miR-340-5p, mmu-miR-344d-3p, mmu-miR-344e-3p, mmu-miR-362-3p, mmu-miR-377-3p, mmu-miR-410-3p, mmu-miR-425-5p, mmu-miR-466a-3p, mmu-miR-466d-3p, mmu-miR-466d-5p, mmu-miR-466e-3p, mmu-miR-466f-3p, mmu-miR-466i-3p, mmu-miR-466i-5p, mmu-miR-466k, mmu-miR-466l-5p, mmu-miR-466m-3p, mmu-miR-466n-3p, mmu-miR-466o-3p, mmu-miR-466q, mmu-miR-467g, mmu-miR-495-3p,
mmu-miR-5104, mmu-miR-5116, mmu-miR-541-5p, mmu-miR-547-3p, mmu-miR-568, mmu-miR-654-3p, mmu-miR-664-3p, mmu-miR-669a-5p, mmu-miR-669f-3p, mmu-miR-669f-5p, mmu-miR-669l-5p, mmu-miR-669m-3p, mmu-miR-669p-5p, mmu-miR-703, mmu-miR-712-5p, mmu-miR-764-5p, mmu-miR-7b-5p, mmu-miR-9-5p
